GO term: Golgi cisterna
Species: Bos taurus
Database: Gene Ontology annotations
Description: Any of the thin, flattened membrane-bounded compartments that form the central portion of the Golgi complex.
Identifier: GO:0031985
Synonyms: Golgi apparatus cisterna
Parent terms: is a Golgi apparatus subcompartment; part of Golgi stack
Child terms with annotated genes: Golgi cis cisterna (9); Golgi trans cisterna (5); Golgi medial cisterna (6); Golgi cisterna membrane (56)
Aspect: cellular component
Evidence codes: IBA biological aspect of ancestor; IEA electronic annotation; ISS sequence or structural similarity

Genes annotated directly (6):
- GCNT1 (glucosaminyl (N-acetyl) transferase 1): located in, IEA; ISS
- GGTA1 (glycoprotein alpha-galactosyltransferase 1): located in, ISS
- GOLPH3L (golgi phosphoprotein 3 like): located in, ISS
- RAB26 (RAB26, member RAS oncogene family): is active in, IBA
- RAB30 (RAB30, member RAS oncogene family): is active in, IBA | located in, ISS; IEA
- RAB43 (RAB43, member RAS oncogene family): is active in, IBA

Genes annotated directly: located in, IEA (5):
STX16, RAB34, SORL1, LYSET, GOLGA5

Further genes annotated to more specific terms (63):
- HID1 (HID1 domain containing)
- ST3GAL3 (ST3 beta-galactoside alpha-2,3-sialyltransferase 3)
- B4GALT2 (beta-1,4-galactosyltransferase 2)
- YIPF1 (Yip1 domain family member 1)
- INPP5E (inositol polyphosphate-5-phosphatase E)
- SORT1 (sortilin 1)
- TMEM87A (transmembrane protein 87A)
- CHSY1 (chondroitin sulfate synthase 1)
- F6QK68
- UXS1 (UDP-glucuronate decarboxylase 1)
- FUT1 (fucosyltransferase 1)
- ST6GAL1 (ST6 beta-galactoside alpha-2,6-sialyltransferase 1)
- GALNT13 (polypeptide N-acetylgalactosaminyltransferase 13)
- ST3GAL4 (ST3 beta-galactoside alpha-2,3-sialyltransferase 4)
- GOLT1A (golgi transport 1A)
- FUT6 (fucosyltransferase 6)
- PSENEN (presenilin enhancer, gamma-secretase subunit)
- ATL1 (atlastin GTPase 1)
- LOC617301 (UDP-glucuronic acid decarboxylase 1-like)
- B4GALT4 (beta-1,4-galactosyltransferase 4)
- FUT4 (fucosyltransferase 4)
- CHPF2 (chondroitin polymerizing factor 2)
- FUT2 (fucosyltransferase 2)
- SCFD1 (sec1 family domain containing 1)
- SLC30A5 (solute carrier family 30 member 5)
- B4GALT3 (beta-1,4-galactosyltransferase 3)
- GOLGA2 (golgin A2)
- GALNT1 (polypeptide N-acetylgalactosaminyltransferase 1)
- ABCA2 (ATP binding cassette subfamily A member 2)
- NECAB3 (N-terminal EF-hand calcium binding protein 3)
- NSG1 (neuronal vesicle trafficking associated 1)
- FUT2B (fucosyltransferase 2B)
- B4GALNT3 (beta-1,4-N-acetyl-galactosaminyltransferase 3)
- CHSY3 (chondroitin sulfate synthase 3)
- CSGALNACT1 (chondroitin sulfate N-acetylgalactosaminyltransferase 1)
- GAL3ST4 (galactose-3-O-sulfotransferase 4)
- NAGPA (N-acetylglucosamine-1-phosphodiester alpha-N-acetylglucosaminidase)
- CSGALNACT2 (chondroitin sulfate N-acetylgalactosaminyltransferase 2)
- B4GALNT4 (beta-1,4-N-acetyl-galactosaminyltransferase 4)
- NSG2 (neuronal vesicle trafficking associated 2)
- CHPF (chondroitin polymerizing factor)
- FUT9 (fucosyltransferase 9)
- SAR1B (secretion associated Ras related GTPase 1B)
- YIPF6 (Yip1 domain family member 6)
- LLGL1 (LLGL scribble cell polarity complex component 1)
- RAB21 (RAB21, member RAS oncogene family)
- ATP2C1 (ATPase secretory pathway Ca2+ transporting 1)
- SAR1A (secretion associated Ras related GTPase 1A)
- FUT8 (fucosyltransferase 8)
- GOSR1 (golgi SNAP receptor complex member 1)
- B4GALT6 (beta-1,4-galactosyltransferase 6)
- HACE1 (HECT domain and ankyrin repeat containing E3 ubiquitin protein ligase 1)
- ST3GAL1 (ST3 beta-galactoside alpha-2,3-sialyltransferase 1)
- TMEM115 (transmembrane protein 115)
- ST6GAL2 (ST6 beta-galactoside alpha-2,6-sialyltransferase 2)
- B3GALT6 (beta-1,3-galactosyltransferase 6)
- GALNT2 (polypeptide N-acetylgalactosaminyltransferase 2)
- SLC30A7 (solute carrier family 30 member 7)
- SMPD3 (sphingomyelin phosphodiesterase 3)
- B4GALT1 (beta-1,4-galactosyltransferase 1)
- B4GALT5 (beta-1,4-galactosyltransferase 5)
- GAL3ST3 (galactose-3-O-sulfotransferase 3)
- GPHR (G protein-coupled receptor 89A)
